# GCAUCAG

Organism: Homo sapiens
Source: miEAA, miRBase Seed family mature

microRNAs (1):
hsa-miR-4711-5p
